vaccination
Homo sapiens, Harmonizome dataset GeneRIF Biological Term Annotations

Vaccination is: a process' that involves in adding vaccine into a host (e.g., human, mouse) in vivo with the intend to invoke a protective immune response. (Experimental Factor Ontology, EFO_0004292)

Set type: biological term
Association: gene-biological term associations from literature-supported statements describing functions of genes
Measurement: association by literature curation

Genes (57):
- TLR9 (toll like receptor 9)
- IDO1 (indoleamine 2,3-dioxygenase 1)
- CCL25 (C-C motif chemokine ligand 25)
- PTPRN (protein tyrosine phosphatase receptor type N)
- IL10 (interleukin 10)
- MAGEC2 (MAGE family member C2)
- CD46 (CD46 molecule)
- MUC1 (mucin 1, cell surface associated)
- AMOT (angiomotin)
- FCGR2B (Fc gamma receptor IIb)
- BTNL2 (butyrophilin like 2)
- CD4 (CD4 molecule)
- CXCL9 (C-X-C motif chemokine ligand 9)
- FLT1 (fms related receptor tyrosine kinase 1)
- TLR1 (toll like receptor 1)
- SCN1A (sodium voltage-gated channel alpha subunit 1)
- ANTXR1 (ANTXR cell adhesion molecule 1)
- APCS (amyloid P component, serum)
- IL4 (interleukin 4)
- PDCD1 (programmed cell death 1)
- TLR3 (toll like receptor 3)
- CD28 (CD28 molecule)
- CTAG1B (cancer/testis antigen 1B)
- IRAK1 (interleukin 1 receptor associated kinase 1)
- IFNG (interferon gamma)
- IL7R (interleukin 7 receptor)
- CD8A (CD8 subunit alpha)
- TGFB1 (transforming growth factor beta 1)
- EPCAM (epithelial cell adhesion molecule)
- TRB (T cell receptor beta locus)
- DCT (dopachrome tautomerase)
- CLEC9A (C-type lectin domain containing 9A)
- HLA-DRB1 (major histocompatibility complex, class II, DR beta 1)
- C3 (complement C3)
- CLEC12A (C-type lectin domain family 12 member A)
- WT1 (WT1 transcription factor)
- TOLLIP (toll interacting protein)
- KLK3 (kallikrein related peptidase 3)
- CD44 (CD44 molecule (IN blood group))
- CD207 (CD207 molecule)
- FCGR3A (Fc gamma receptor IIIa)
- CD244 (CD244 molecule)
- ERBB2 (erb-b2 receptor tyrosine kinase 2)
- ABL1 (ABL proto-oncogene 1, non-receptor tyrosine kinase)
- TLR4 (toll like receptor 4)
- MTOR (mechanistic target of rapamycin kinase)
- CCL28 (C-C motif chemokine ligand 28)
- SLAMF1 (signaling lymphocytic activation molecule family member 1)
- BCR (BCR activator of RhoGEF and GTPase)
- IL2RA (interleukin 2 receptor subunit alpha)
- TSC2 (TSC complex subunit 2)
- NCR1 (natural cytotoxicity triggering receptor 1)
- FOXP3 (forkhead box P3)
- CD247 (CD247 molecule)
- HMMR (hyaluronan mediated motility receptor)
- HLA-B (major histocompatibility complex, class I, B)
- TNF (tumor necrosis factor)
